microRNA set: KRTAP3-2
Species: Homo sapiens
Database: miEAA, miRTarBase mature

microRNAs (1):
hsa-miR-335-5p
